# BFTC-909

Organism: Homo sapiens
Source: Enrichr library DepMap WG CRISPR Screens Broad CellLines 2019
Set type: genes whose CRISPR knockout reduces the fitness of a cancer cell line
Resource: https://depmap.org/

Genes (405):
ABT1 ACACA ACD ACLY ACTR3 ACTR5 ADAT3 AHCYL1 ALG12 ALG5 ALG8 ALG9 ANKRD11 APC API5 ARF1 ARHGAP1 ARHGEF5 ARID2 ARL8B ARMC5 ARMC6 ARPC2 ASCL5 ASF1B
ASH2L ATMIN ATP5MC1 ATP6V0D1 ATP6V0E1 B3GNT3 BIRC6 BLTP2 BOD1L1 BORCS5 BORCS8 BRD8 BRIP1 BRPF1 C11orf68 C19orf25 C19orf67 C3orf38 C8orf33 CA7 CAND1 CAPS CASC3 CCDC137 CCDC6
CCDC85B CCND3 CCNL2 CCP110 CD2BP2 CDC42EP2 CDC42SE1 CDV3 CEACAM6 CEP55 CEP68 CEP97 CEPT1 CHD1 CHKA CHTF18 CIP2A CIT CLK2 CMIP CMPK2 COG6 COG7 COMMD8 CPAMD8
CSH2 CTC1 CTU1 CYB561D2 CYP4F11 DAXX DAZAP1 DCPS DDN DERL2 DHX29 DIDO1 DNAJA1 DNAJB11 DNM1 DNMT1 DOLPP1 DPF2 DPH1 DPH2 DPH5 DPM1 DPM3 DPY30 DROSHA
DSCC1 EAF1 EEF1AKMT2 EFR3A EGLN1 EIF3J EIPR1 ELOVL1 ELP4 EMC6 ERMP1 ESCO2 ESPN EXOC2 FANCF FASN FBN3 FBXO42 FBXW11 FDX1 FGFR1 FLII FNDC10 FOSL1 FOXK1
FOXM1 FOXP4 FRG1 FRS3 FSAF1 FZR1 GAB2 GABPB1 GANAB GATAD2A GDI2 GET4 GGNBP2 GIT2 GOLGA6B GOLGA6L10 GON4L GPHRA GPI GTF2H2 H2BC10 H2BC12 H2BC15 H2BC18 H2BC21
H3C1 H3C11 H4C12 HCFC1R1 HCRTR1 HEATR3 HEATR6 HEXIM1 HMBS HNRNPA0 HNRNPA2B1 HNRNPCL1 HNRNPF HNRNPUL2 HOMER3 HRAS HROB HS6ST1 HSD11B1L HSPA8 ILK INO80B INPP5K IPO5 ISYNA1
JUN JUNB KAT7 KCTD10 KCTD21 KIAA1143 KIF20A KIF2C KLF16 KLF7 KPNA6 KRTAP10-9 KRTAP5-9 KXD1 LAMTOR1 LARP1 LARP4 LCMT1 LIN52 LIN54 LINC02875 LTB4R2 LUC7L2 MAEA MARCHF9
MBD3L2 MBTD1 MCRS1 MDC1 MEAF6 MED31 MEMO1 MGAT1 MIMS1 MSL1 MSRB1 MTA2 MUS81 MYCBP NAA30 NAA40 NAGLU NBPF15 NCOR2 NCR2 NDUFS3 NFE2L2 NISCH NPIPB6 NPM3
NR0B2 NUFIP1 OR6C6 OSBP OST4 OVCA2 OXSM PABIR1 PACS1 PAK2 PALB2 PALM PAPOLA PAQR6 PARN PAX8 PCNX3 PDCD6IP PDCL PDS5A PFDN4 PGLS PGPEP1 PHC1 PI4KB
PIGH PIK3CA PKN2 PLEKHN1 POC1A POLQ POLR1G PPME1 PPP1R14B PPP4R3A PPP6R3 PRAMEF5 PRCC PRKAR1A PRKCSH PRP4K PXN QKI QRICH1 RAB18 RAB1B RAB3GAP1 RAB3GAP2 RAB4A RAB7A
RAC3 RAD1 RANBP3 RBM34 RBM4 RBSN RBX1 REEP6 RELA RELB RER1 RFC1 RFWD3 RHEB RHOA RMI2 RMND5A RNASEH2A RNF152 RPL13A RRAGA RRAGC RSAD1 SAMD4B SCYL1
SEC23IP SEPHS1 SGPP1 SIVA1 SLBP SLC25A22 SLC2A1 SLC35B2 SLC35C1 SLC35G6 SLX9 SMAGP SMUG1 SNRPA SOS1 SP2 SPICE1 SPNS1 SPTSSA SREBF1 STK11 STN1 STT3B SUDS3 SUOX
SYVN1 TAF1A TBC1D20 TBL1XR1 TBP TEAD4 TECR TEFM TEPSIN TEX101 TFEB TIAL1 TIMM8B TIPRL TLCD1 TMED10 TMED9 TMEM167A TMEM240 TMEM278 TMEM41B TMEM52 TMEM82 TMT1A TNPO1
TOMM70 TPM2 TPM4 TRAPPC13 TRAPPC2L TRIM49C TRIP11 TRIR TRMT6 TRMT61A TRNP1 TSSK4 TUBA4A TVP23C TYMS TYW1B UBA6 UBALD1 UBE2C UBE2G2 UBE2S UBE4B UCHL5 USE1 USH1G
USP17L5 USP19 VAC14 VPS16 VPS39 VPS45 VPS52 VPS54 VPS72 VWA1 WBP1L WBP4 WDR83 WDR83OS WDR89 WRAP53 WWTR1 XRCC1 XYLT2 YJEFN3 ZBTB7A ZC3H13 ZDHHC7 ZEB1 ZFP36L1
ZNF143 ZNF174 ZNF335 ZNF506 ZNF622
